KE-97
Homo sapiens, Enrichr library DepMap WG CRISPR Screens Broad CellLines 2019

Set type: genes whose CRISPR knockout reduces the fitness of a cancer cell line
Resource: https://depmap.org/

Genes (294):
AAAS, ABCG1, ABHD17A, ACACA, ACLY, ADAM7, ADAR, AGFG1, AGPAT3, AKTIP, AMD1, AMY2A, ARHGEF2, ASB6, ASNS, ATOSA, ATXN10, BCAR3, BET1, BLNK, BRMS1L, C1orf146, C3orf38, C8G, CAB39,
CACNA1G, CACNG1, CAPN10, CAPRIN1, CAST, CCDC107, CCDC144NL, CCND2, CCNL2, CD19, CDC25B, CDK4, CDNF, CEP112, CEP57, CEP85L, CEPT1, CERT1, CHCHD3, CHLSN, CLCC1, CLEC18B, CLPS, CMKLR1, COG6,
COPS9, CPE, CR1L, CREBL2, CTAGE1, CTU1, CYB5R4, CYP4F2, CZIB, DDN, DDX19B, DERL2, DFFB, DHX30, DHX35, DIPK1A, DISP2, DLX4, DMBT1, DPM3, DPP7, DTD2, DTHD1, DTNBP1, EAF1,
EAPP, EEF1D, EEF1E1, EHD3, EIF3J, EIF4EBP1, ELAVL1, ELF2, EPHB6, ERBB2, EXOC2, FADD, FAHD2B, FAM135B, FAM161B, FASN, FBXO21, FBXO47, FBXW11, FCN2, FGD6, FGFR2, GATD1, GBX2, GET4,
GGT1, GGT5, GLIPR1, GLRX3, GOLGA6B, GOLGA8R, GPAT2, GPR183, GTSE1, H2AC18, H3C11, HLA-A, HNRNPA0, HNRNPCL1, HNRNPDL, HROB, HSPA1B, IFNA4, IGF2, IGF2BP3, ILK, IPO5, IREB2, IRF4, ITGAV,
ITPKA, JUN, KCNQ5, KHDC4, KIAA1143, KPNA6, KRT17, KRT81, KRTAP21-1, KRTAP5-9, LCE1D, LCE3C, LCMT1, LEMD3, LETM2, LILRB4, LIMS1, LIN52, LINC02693, LST1, MAEA, MAP3K7, MAPKAP1, MATK, MATR3,
MBNL1, METTL23, MICB, MINDY2, MMACHC, MZT2A, NAIP, NBPF6, NCKAP1L, NELL2, NFE2L2, NFKB2, NKX2-5, NMNAT1, NPHP4, NRBF2, NUTM2B, OGA, OR2A1, OR2A25, OR4N2, OR52W1, OR6C75, OSBP, OSGIN2,
OTOS, OVGP1, PACS1, PARD6G, PAX5, PCDHB10, PCDHGC3, PCED1B, PDIA3, PEX10, PI4KB, PIGL, PIGS, POLQ, PPCS, PPIAL4G, PPME1, PPP1R16B, PPP1R18, PRP4K, PRRC2C, PSG8, PSG9, PTAR1, PTDSS1,
PTMA, PXN, RAB11A, RAB18, RAB5C, RAD54L2, RBM15, RBM18, RBM33, RBPJ, RBSN, RBX1, RCC2, RHOA, RHOG, RHPN1, RLN2, RNF103, RNF139, RNF145, RNF25, RNF31, SAXO2, SDF2L1, SERINC2,
SH3GL1, SHISAL2A, SIMC1, SIX1, SLC20A1, SLC25A31, SLC33A2, SLC35F2, SLC38A2, SLC38A6, SLC46A2, SLC7A1, SNRPB2, SPAG11B, SPAG5, SPEF1, SPINT1, SSB, STEAP3, STRN, STRN3, STT3B, STX4, STXBP3, SULT6B1,
SYT15, TBC1D29P, TEPSIN, TFAP2C, TGFBRAP1, TIGD1, TIMM17A, TLCD1, TM7SF2, TMEM132D, TMEM208, TMEM41B, TNFSF9, TNPO1, TOMM20L, TP53, TRAF6, TRIM43, TRIM9, TSC22D2, TST, TUBA1A, TUBA3D, TYMS, TYW1B,
UBALD1, UBE2S, UBN2, UCK1, UMPS, UXS1, VPS8, VWA1, WBP4, WDTC1, XPA, XPO7, YWHAZ, ZFYVE19, ZNF322, ZNF367, ZNF532, ZNF695, ZNF728
